Set: PMC7417338-Table 1.xlsx-Sheet1-AHR 1 AHR
Species: Homo sapiens
Database: Enrichr library Rummagene transcription factors
Study: PMC7417338
Set type: gene sets mined from supplementary tables of open-access papers
Resource: https://rummagene.com/

Genes (41):
AGPAT1, AHR, ARSB, CCR6, CD86, CELSR1, CMTM5, CTLA4, CYP2E1, DDR1, DNMT1, DOK7, EN1, FOLR2, FOLR3, FOXP3, IFI44L, IFIT1, IFIT1B, IFNG, IL10RA, IL21R, IRF7, LMO4, LTBR,
MAP3K5, MX1, MX2, OAS1, PDGFA, PRDM16, PTEN, RAB20, RNF5, RSAD2, S100A6, SFRP1, TNFRSF25, USP18, USP41P, XAF1
